Organism: Homo sapiens
Source: Harmonizome
Gene-disease associations sourced from curated repositories, GWAS catalogues, animal models and the scientific literature

## Pseudobulbar Affect
Genes: PRNP

## Helix Syndrome
Genes: CLDN10

## Leishmania Mexicana Disease
Genes: HSPA4, PPARG

## Acute Apical Abscess
Genes: NHS

## Retinal Hemangioblastoma
Genes: CLU, EPAS1, RBL1

## Tension Pneumothorax
Genes: FLCN

## Mesatipellic Pelvis
Genes: ALG9

## Apert-Crouzon Disease
Genes: FGFR2, TWIST1

## Developmental Delay
Genes: DHDDS, DPH1, IRAK1BP1, PHIP

## Childhood Brain Meningioma
Genes: CASP9

## Acute Severe Refractory Exacerbation Of Asthma
Genes: CSF2, IL3, IL5, RNASE3

## Primary Amebic Meningoencephalitis
A parasitic protozoa infectious disease that involves infection of the central nervous system caused by Naegleria fowleri. The symptoms include headache, nausea, rigidity of the neck muscles, vomiting, delirium, seizures and coma. (Human Disease Ontology, DOID_0050242)
Genes: CYP51A1

## Chromosome 15Q, Tetrasomy
Genes: ADAMTSL3, MESP1, MESP2

## Pneumococcal Sepsis
Genes: CFH, MBL2, PROCR

## Monoclonal Mast Cell Activation Syndrome
Genes: KIT

## Granulocytopenia With Immunoglobulin Abnormality
Genes: HYOU1

## Megalocytic Interstitial Nephritis
Genes: FAN1

## Telangiectatic Osteosarcoma
Genes: IDH2

## Cystinosis, Atypical Nephropathic (Disorder)
Genes: CTNS

## Abnormality Of The Hip Joint
An abnormality of the hip joint. (Human Phenotype Ontology, HP_0001384)
Genes: COL9A3, ROGDI

## Rhabdomyomatous Mesenchymal Hamartoma
Genes: ADGRV1

## Familial Mitral Valve Prolapse
Genes: DCHS1, FLNA, TGFBR1, TGFBR2

## Urachal Adenocarcinoma
Genes: BRAF, KRAS

## Cluster B Personality Disorder
Genes: FLNA, HTR1A, MAOA, SLC6A4

## Otopalatodigital Spectrum Disorder
Genes: FLNA

## Bullous Staphylococcal Impetigo
Genes: AGR2, DSG1, EDNRA, EDNRB, SELENOO

## Ligneous Conjunctivitis
Genes: ELANE, PLG

## Inherited Systemic Amyloidosis
Genes: GSN, TTR

## Gastric Hyperplastic Polyp
Genes: CCND1, CDKN1A, CDKN2A, PIK3CA, SLC12A9, TP53

## Dysplastic Distal Thumb Phalanges With A Central Hole
Genes: GLI3


Collection: DisGeNET Gene-Disease Associations
